Organism: Homo sapiens
Source: PANTHER Pathway, Enrichment Map gene sets

Genes (1):
- ALLC (allantoicase)

Pathway: Allantoin degradation
Identifier: P02725
